Relations of Homo sapiens LINC01257 in curated interaction databases, through Pathway Commons

LINC01257 interacts with IGBP1 (BioGRID) [PMID 21988832].